Set: GOBP_ENDOCARDIAL_CUSHION_DEVELOPMENT
Species: Homo sapiens
Database: MSigDB 2026.2.Hs, GO biological process
Description: endocardial cushion development
Exact source: GO:0003197

Members (43):
ENG FGF8 ADAMTS5 HEYL DKK1 RBPJ GATA4 NOG CRELD1 FOXF1 SOX9 SNAI1 TGFB2 JAG1 ACVR1 BMPR2 ACVRL1 GATA5 BMP5 BMP7 NOTCH1 BMP2 MDM4 APLNR TBX20
RBM24 NOS3 HEY1 HEY2 TGFBR2 BMP4 SNAI2 ISL1 APC BMPR1A ROBO2 SMAD4 SMAD2 TBX3 DCHS1 TBX2 TGFBR1 ROBO1
